# regulation of autophagosome maturation

Organism: Sus scrofa
Source: Gene Ontology annotations
Aspect: biological process
Evidence codes: IBA biological aspect of ancestor; IEA electronic annotation

Any process that modulates the frequency, rate or extent of autophagosome maturation.

Genes annotated directly (5):
- ATG5 (autophagy related 5): involved in, IEA
- CLEC16A (C-type lectin domain containing 16A): involved in, IBA
- CLN3 (CLN3 lysosomal/endosomal transmembrane protein, battenin): involved in, IEA
- TBC1D25 (TBC1 domain family member 25): involved in, IBA; IEA
- TECPR1 (tectonin beta-propeller repeat containing 1): involved in, IEA

Further genes annotated to more specific terms (7):
- ADRB2 (adrenoceptor beta 2)
- CALCOCO2 (calcium binding and coiled-coil domain 2)
- FYCO1 (FYVE and coiled-coil domain autophagy adaptor 1)
- PHF23 (PHD finger protein 23)
- SMCR8 (SMCR8-C9orf72 complex subunit)
- TMEM39A (transmembrane protein 39A)
- UBQLN4 (ubiquilin 4)

Identifier: GO:1901096
Synonyms: regulation of autophagic vacuole fusion; regulation of autophagosome fusion
Parent terms: is a regulation of macroautophagy; is a regulation of organelle organization; is a regulation of protein-containing complex disassembly
Regulates: regulates autophagosome maturation
Child terms with annotated genes: negative regulation of autophagosome maturation (4); positive regulation of autophagosome maturation (4)
